Organism: Homo sapiens
Source: Harmonizome dataset GO Biological Process Annotations 2023
Set type: biological process
Association: gene-biological process associations from curated gene annotations
Measurement: association by literature curation

Genes (20):
METTL14, LIN28B, METTL16, RBM24, FXR1, PUM1, RBM27, RIDA, YTHDF1, METTL3, ROCK1, ROCK2, FXR2, GIGYF2, DXO, YTHDF3, YTHDF2, CELF1, MEX3D, FTO

Set: RNA destabilization
Any process that decreases the stability of an RNA molecule, making it more vulnerable to degradative processes. (Gene Ontology, GO_0050779)
Link: http://amigo.geneontology.org/amigo/term/GO_0050779
